Galanin receptor type 2 (GAL2-R)
Therapeutic Target Database, literature-reported target

Gene: GALR2
Synonyms: GALR2; GALR-2; GALNR2; GAL2-R
Class: GPCR rhodopsin
Function: The activity of this receptor is mediated by G proteins that activate the phospholipase C/protein kinase C pathway (via G(q)) and that inhibit adenylyl cyclase (via G(i)). Receptor for the hormone galanin and GALP. Receptor for the hormone spexin-1.

Drugs by highest clinical status
Investigative: GwTLNSAGYLLGPHAVGNHRSFSDKNGLTS-CONH2 (inhibitor); [Sar1Gly]GAL-B2 (inhibitor); (Sar)WTLNSAGYLLGPKK(Lys-lauroyl)K (inhibitor); GalB2 (inhibitor); (Sar)WTLNSAGYLLGPKK(Lys-octanoyl)K (inhibitor); (Sar)WTLNSAGYLLGPKK(Lys-decanoyl)K (inhibitor); (Sar)WTLNSAGYLLGPKK(Lys-MPEG4)K (inhibitor); [Sar1Ala]GAL-B2 (inhibitor); GWTLNSAGYLLGPHAV-NH2 (inhibitor); GWTLNSAGYLLGPrPKPQQwFwLL-CONH2 (inhibitor); (Sar)WTLNSAGYLLGPKK(Lys-myristoyl)K (inhibitor); (Sar)WTLNSAGYLLGPKK(Lys-palmitoyl)K (inhibitor); GALANTIDE (inhibitor); Gal-B5 (inhibitor); GALANIN (inhibitor); WTLNSAGYLL-CONH2 (inhibitor); GWTLNSAGYLLGPPPALALA-CONH2 (inhibitor); [N-Me,des-Sar]Gal-B2 (inhibitor); GWTLNSAGYLLGPPPGFSPFR-CONH2 (inhibitor); WTLNSAGYLLGPHAVGNHPSFSDKNGLTS-CONH2 (inhibitor); (Sar)WTLNSAGYLLGPKKKK (inhibitor); [N-Ac,des-Sar]Gal-B2 (inhibitor); (Sar)WTLNSAGYLLGPKK(Lys-stearoyl)K (inhibitor); GWTLNSAGYLLGPRHYINLITRQRY-CONH2 (inhibitor)
